# SDC2

Organism: Homo sapiens
Source: Harmonizome dataset Pathway Commons Protein-Protein Interactions
Set type: interacting protein
Association: protein-protein associations from low-throughput or high-throughput protein-protein interaction data
Measurement: association by data aggregation

syndecan 2. The protein encoded by this gene is a transmembrane (type I) heparan sulfate proteoglycan and is a member of the syndecan proteoglycan family. The syndecans mediate cell binding, cell signaling, and cytoskeletal organization and syndecan receptors are required for internalization of the HIV-1 tat protein. The syndecan-2 protein functions as an integral membrane protein and participates in cell proliferation, cell migration and cell-matrix interactions via its receptor for extracellular matrix proteins. Altered syndecan-2 expression has been detected in several different tumor types. [provided by RefSeq, Jul 2008] (NCBI Entrez Gene Database, 6383)

Genes (159):
PRKCG, B3GAT3, PNN, PITPNA, PF4, CDK11B, TGFB1, EFCAB14, PRKCB, CASP3, HRAS, EPHB6, PRMT1, KMT2A, CSNK2A2, GXYLT1, UBC, ITPR1, THRAP3, JUN, GLCE, PRKCA, ARK2N, PRRC2C, CCNL1,
RNF111, NKAPD1, REG3A, NF1, LRP2, LRP1, CCDC59, EIF3J, EZR, GPC4, HS3ST5, RNF2, ANOS1, EPHB3, GPATCH2, SDC1, BCAS2, HPSE2, RRP1B, MAPK3, GTPBP4, FOS, ELAVL1, DCAF7, RHOA,
PIP5K1A, ZNF687, B3GAT1, CYP2C18, HS3ST3B1, CASK, CSNK2B, EPHB1, TCOF1, HS3ST4, EPHB4, B3GALT6, PCGF3, CSF2RA, PTN, STAT1, PPIB, DEK, HS6ST3, SQSTM1, SDCBP, FN1, HS3ST2, B4GALT7, FBRSL1,
TGFBR3, PIK3CA, NDST2, SDC4, LRP10, HADHB, NDST4, PIP4K2A, NDST1, CSF2, CDC42, PRPF19, PIP4K2C, PPP3CC, LRP8, SPARC, BCR, EXT2, ZC3H18, MYB, AUTS2, MAPK1, TIAM1, FGF2, RAC1,
PLCG1, SRC, EPHB2, EPB41L1, HS3ST1, RASA1, CCNL2, CDC5L, HGF, FBRS, HS6ST1, SERPINC1, STAT3, PIP5K1B, EIF3B, RING1, NRP1, NKAP, SAP30BP, RYBP, EXT1, HADHA, PIP4K2B, LAMA3, PIK3R1,
HIRIP3, PLRG1, EFNB2, SDAD1, TRAPPC4, SRRM1, NOLC1, SERPINA1, NDST3, EFNB3, LRP12, PIP5K1C, CDK11A, BAG6, CSNK2A1, YAF2, HS2ST1, EFNB1, RACK1, HAGHL, B3GAT2, HS6ST2, SDC3, HPSE, PCGF5,
COIL, HS3ST6, HS3ST3A1, BRD2, MAPK8, TNFSF13, SAP18, PRKACA, WDR5

Link: http://www.ncbi.nlm.nih.gov/gene/6383
